GNT1 (Saccharomyces cerevisiae): relations recorded in curated interaction databases

GNT1 interacts with CCR4 (BioGRID) [PMID 29158339]; LSM1 (BioGRID) [PMID 10900456]; LSM5 (BioGRID) [PMID 10900456]; LSM6 (BioGRID) [PMID 10900456]; SSA1 (IntAct) [PMID 19536198].